VWA3B (Homo sapiens): relations recorded in curated interaction databases

VWA3B interacts with ARG1 (BioGRID) [PMID 33961781]; AZGP1 (BioGRID) [PMID 33961781]; CTSH (BioGRID) [PMID 33961781]; GSDMA (BioGRID) [PMID 33961781]; HAL (BioGRID) [PMID 33961781]; INA (IntAct/BioGRID) [PMID 28514442]; KPRP (BioGRID) [PMID 33961781]; SERPINA12 (BioGRID) [PMID 33961781]; SERPINB7 (BioGRID) [PMID 33961781]; SIRT1 (IntAct/BioGRID) [PMID 28514442, 33961781]; TGM3 (BioGRID) [PMID 33961781].